# antidepressive agents

Organism: Homo sapiens
Source: Harmonizome dataset GAD Gene-Disease Associations
Set type: disease
Association: gene-disease associations curated from genetic association studies
Measurement: genetic association by data aggregation from genome-wide association and other genetic association studies

disease cluster belonging to disease group pharmacogenomic (Genetic Association Database)

Genes (10):
SLC27A1, AGBL1, MAGI2, IL11, DMD, UST, SACM1L, RGL1, ZDHHC14, WDFY4
